PMC2311292__F2
Homo sapiens, Harmonizome dataset PFOCR Pathway Figure Associations 2023

Pathway representation of all the tryptophan related genes analyzed (Pathway Figure Optical Character Recognition, )

Study: PMC2311292
Link: https://pfocr.wikipathways.org/figures/PMC2311292__F2.html
Set type: pathway

Genes (19):
AADAT ACMSD ALDH3A2 ALDH9A1 CARM1 CASP3 CYP1B1 GCDH GFER HADHA INS KYNU LCMT1 LCMT2 MAOA MAOB METTL6 OGDH PRMT2
